# M07E HAEMATOPOIETIC AND LYMPHOID TISSUE

Organism: Homo sapiens
Source: Enrichr library Cancer Cell Line Encyclopedia
Set type: genes highly expressed in a cancer cell line relative to other lines
Resource: https://portals.broadinstitute.org/ccle/home

Genes (237):
ACE2, ADAMTS14, ADD2, AFG1L, AKAP19, ALAS2, ANGPTL6, ANK1, ANKRD27, ANKRD55, APOBR, APOC1, APOL4, ARL15, ARMC8, ATP7B, ATP8B3, BIN2, BMP2K, BMX, BTRC, CA1, CARD9, CASP3, CBLL1,
CCDC169, CD244, CD300C, CD33, CD69, CD96, CDC14A, CETP, CFAP161, CFAP210, CISH, CKM, CLCN4, CLEC12A, CMTM5, COL23A1, COL6A5, CRISP2, CRISP3, CSF2RB, CTSW, CXXC1P1, DHDH, DHH, DIAPH1,
DNM3, DOK2, DPEP2, DPP10, DYNLT5, EEF2K, EFHC2, EPB42, EPX, ERG, ERMAP, FAM124B, FAM30A, FAM89A, FCER1A, FCER1G, FGFBP3, GATA1, GATA2, GBGT1, GBP5, GCM2, GCSAML, GDF11, GFI1B,
GIMAP6, GMPR, GP1BA, GP6, GP9, GPR146, GPR171, GPR85, GYPA, GYPB, GYPE, H4C6, HBB, HBBP1, HBD, HBG2, HEMGN, HPSE2, HSH2D, ICAM4, IGLL1, IKZF4, IL2RB, IRX1, ITGA2B,
ITGAM, ITM2A, KCNH2, KDM6B, KEL, KIT, KLF1, KLRB1, LAT, LCP2, LDB1, LEPR, LGALS12, LMBR1L, LOC100505702, LOC100506995, LOC257358, LOC286467, LOC386597, LOC728606, LRRC18, LRRC7, LTC4S, LYL1, MAN2A2,
MATK, MATN1, MAX, MED12L, MEX3B, MGC13053, MIER1, MIER2, MINPP1, MIR646HG, MLC1, MMRN1, MTHFR, MTSS1, MYCT1, MYL4, MYLK4, MYO18B, MYO1G, MYOM1, NBAS, NCF4, NFE2, NLK, NME9,
NPL, NTRK1, NXF3, OSM, PCYT1B, PDE6G, PDZD8, PHF7, PIK3R6, PIM1, PKLR, PLA2G6, PLPPR3, PLVAP, PNMT, PPOX, PRF1, PRKCQ, PRKN, PTGDR2, PTGS1, PYGM, REM2, RFESD, RGS9BP,
RHAG, RHCE, ROBO2, RREB1, RRN3P2, RYR3, SAMSN1, SENP7, SIGLEC17P, SIGLEC6, SLC10A4, SLC10A7, SLC11A1, SLC12A6, SLC27A6, SLC39A3, SOS1, SP7, SPN, SPTA1, SPTBN2, STAP1, STAR, STARD8, STAT5A,
STAT5B, STXBP5, SVOPL, SYCP1, SYCP2L, TAL1, TAS2R4, TBXA2R, TEC, TESPA1, TEX15, TM6SF1, TMEM163, TNFRSF4, TPSAB1, TRDC, TSPAN32, TTLL11, TUBAL3, TUBB1, TXK, TXN2, UBASH3A, UBXN10, UTS2,
VAPA, WT1-AS, YPEL4, ZAP70, ZBTB11, ZBTB16, ZIM3, ZKSCAN3, ZNF175, ZNF749, ZNF792, ZSCAN22
